# regulation of mitotic cytokinesis

Organism: Saccharomyces cerevisiae S288C
Source: Gene Ontology annotations
Aspect: biological process
Evidence codes: IBA biological aspect of ancestor

Any process that modulates the frequency, rate or extent of mitotic cytokinesis.

Genes annotated directly (1):
- NUD1 (Nud1p): involved in, IBA

Further genes annotated to more specific terms (16):
AIM44, APC2, BFA1, CDC14, CDC28, CDH1, GLC7, HOF1, IQG1, REF2, RHO1, ROM2, SKG6, TEM1, TOS2, TUS1

Identifier: GO:1902412
Synonyms: regulation of cytokinesis after mitosis
Parent terms: is a regulation of cytokinesis
Regulates: regulates mitotic cytokinesis
Child terms with annotated genes: negative regulation of mitotic cytokinesis (4); regulation of mitotic cytokinetic process (13); positive regulation of mitotic cytokinesis (10)
